sensory processing (GO:0050893)
Homo sapiens, miEAA, GO Annotations indirect mature

microRNAs (29):
hsa-miR-126-5p hsa-miR-486-5p hsa-miR-5692b hsa-miR-369-3p hsa-miR-548at-5p hsa-miR-373-3p hsa-miR-155-5p hsa-miR-377-3p hsa-miR-4795-3p hsa-miR-374a-5p hsa-miR-5692c hsa-miR-376c-3p hsa-miR-127-5p hsa-miR-432-5p hsa-miR-340-5p hsa-miR-374b-5p hsa-miR-605-5p hsa-miR-4524a-3p hsa-miR-197-3p hsa-miR-382-5p hsa-miR-142-5p hsa-miR-125a-3p hsa-miR-335-5p hsa-miR-5590-3p hsa-miR-561-3p
hsa-miR-124-3p hsa-miR-138-2-3p hsa-miR-4742-3p hsa-miR-656-3p
